GTPase activator activity (GO:0005096)
Caenorhabditis elegans, WormEnrichr library Coexpression Predicted GO Molecular Function 2018

Set type: genes predicted for the term from their co-expression with genes already linked to it

Genes (171):
aat-3 aex-3 ama-1 amt-3 apc-17 arid-1 ark-1 atm-1 B0198.3 C24A8.6 cam-1 cbp-1 ccb-1 ceh-44 cest-19 cfi-1 cha-1 chd-3 che-3 ckr-2 cmtr-1 cpna-5 csk-1 cst-2 daf-19
daf-2 daf-3 daf-4 daf-8 dep-1 dgk-1 dhhc-8 dkf-2 dnbp-1 dop-5 dop-6 dyn-1 eel-1 efn-4 egl-19 egl-2 egl-27 F10E7.9 F10G7.10 F47G4.4 gbb-1 gck-4 gei-17 glc-3 gpa-7
gpcp-1 hda-4 hex-3 hgap-2 hmp-2 hpo-11 ida-1 jnk-1 K11H12.9 kcnl-3 kin-4 kvs-3 larp-1 lat-1 ldb-1 let-363 let-526 lin-14 lin-17 lrk-1 M03C11.1 madd-2 magi-1 mapk-15 marc-5
mca-3 mel-11 mep-1 mgl-2 mgl-3 mnk-1 mrp-6 mtm-6 myrf-2 nhl-2 nrps-1 nsf-1 osm-3 pac-1 pag-3 par-1 par-3 par-4 pcf-11 pezo-1 phka-1 phkb-1 phkg-1 pifk-1A pigw-1
pitp-1 plc-1 plx-1 pmr-1 prp-8 ptl-1 ptp-3 rga-9 rin-1 rpm-1 sad-1 sam-10 sdc-3 sea-2 ser-3 set-16 slo-1 sma-9 smg-1 snrp-200 snx-27 src-1 ssl-1 syd-1 syd-2
syg-2 T04C9.1 taf-6.2 tba-5 tbc-13 tbc-17 tbc-8 tcer-1 trk-1 trp-2 trr-1 tub-2 twk-39 tyra-3 ubc-17 ubr-4 unc-10 unc-103 unc-104 unc-11 unc-116 unc-13 unc-14 unc-16 unc-18
unc-2 unc-31 unc-51 unc-53 unc-63 unc-7 unc-71 unc-73 unc-77 unc-80 vab-1 vab-10 vab-15 vps-15 wnk-1 Y92H12BM.1 zfh-2 zfp-1 zfr-1 zyg-8 zyg-9
